Transcription factor: PEG3 (paternally expressed 3)
Species: Homo sapiens
Database: ChEA3 tissue library, colon
Content: genes co-expressed with the factor in samples of this tissue

Co-expressed genes (300):
RNF150, DMD, KANK2, PDZRN4, SVIL, FBXO32, KCNMA1, CACNA2D1, DDR2, STON1, DIXDC1, PGM5, MAB21L2, PRUNE2, TNS1, SORBS1, DCHS2, MYLK, FILIP1, SYNM, SLC8A1, ATP2B4, MYOCD, ZEB1, SYNPO2,
COL21A1, PPP1R12B, NCAM2, HLF, AC013461.1, CACNA1C, BNC2, MSRB3, ANK2, ITPR1, LMO3, LPP, MEIS1, SCN7A, METTL24, PALLD, RNF180, PLCL1, IRAG1, NIBAN1, MICU3, PBX1, ATP1A2, SETBP1, SLMAP,
EPHA6, FERMT2, PRKG1, CFL2, MYOM1, TGFBR3, PTCHD1, DPP6, ANGPTL1, AKT3, LONRF2, PDZRN3, ANTXR2, TBC1D1, PTGIS, GUCY1A1, NRXN3, NT5DC3, FOXP2, PLN, ZCCHC24, RAB23, CSRP1, RAB9B, PPP1R12A,
NECAB1, ASB5, ARHGAP6, JCAD, AMOTL1, STARD13, EPHA7, MAMDC2, HSPB8, ARHGEF26, PTGER3, SAMD4A, PDE3B, SLIT2, SPART, CLIP4, ARHGAP10, GUCY1B1, MGP, HIPK3, CPED1, NPTX1, TSPYL5, TACC1, CASQ2,
MPDZ, POPDC1, KIAA0408, GPRASP1, FAT4, ZNF354C, CACNA1H, CTNNA3, RYR3, PGR, FAM13B, LSAMP, RASSF8, LMOD1, CNN1, LRCH2, BTC, GALNT17, CLIP1, PBX3, NEXMIF, HCFC2, PIK3R1, ACTG2, RYR2,
RERG, CAB39L, TAGLN, PDE5A, RBPMS, ACTA2, SMYD1, FYCO1, NLGN1, CCBE1, RUNX1T1, HAND2, AGTR1, STARD9, SPARCL1, ABCA1, TACR2, MYH11, TPM1, DIP2C, CLMP, DSTN, PDLIM3, PRDM6, ECM2,
LRIG1, TMOD1, ITGA1, NBEA, CPXM2, FBXO30, PKD2, ABCA6, PCDH7, SEMA3C, ACACB, OMD, RNF217, SCHIP1, PARVA, BCHE, PRICKLE2, ADCY5, PLCB1, DZIP1, TMEM35A, MXRA7, SYDE2, ZHX3, ADH1B,
POPDC2, ADGRD1, MTURN, TMTC2, RSPO2, DNAAF9, PRELP, MITF, AC002366.3, RBMS3, PARD3B, PRKAA2, CC2D2A, CDON, SORCS1, SPEG, OLFML2A, SHISAL1, TRPC1, DES, BMPR1A, PYGO1, SORBS2, MEIS2, DISP1,
FLNA, KIAA1755, CDH19, HDAC4, FLNC, ZNF25, DPYSL3, PLEKHH2, NFIA, AC005588.2, LIPI, HYDIN2, KCNN3, PLIN4, SGCZ, CAP2, TNC, BOC, ITGA7, NFASC, TLN1, ITIH5, CNGA3, DYNC2H1, SMTN,
MTCL1, NEXN, ZBTB47, AC004076.9, ASPN, WWTR1, PCDHGA7, LIFR, PCDHGB9P, FHL1, KLF9, MTND4LP9, CSPG4, DPY19L2, AHNAK2, TWIST2, BAG2, PCDHB15, PDK4, TPM2, HMCN1, PDE4D, GTF2A1L, KATNAL1, RP11-346E8.1,
LDB3, KANK1, DPT, ADGRB3, MYL9, TSPAN2, ROR2, PTBP2, RPL36P19, RP11-358D17.1, ADARB1, JMY, DKK2, VCL, NEGR1, SECISBP2L, MACF1, MDFIC, HHIPL1, AKAP6, CHRM2, FAM110B, SLIT3, JAZF1, SOBP,
ZDBF2, GHR, LRFN5, MBNL1, ZNF853, SMAD9, KCNMB1, DGKB, BHMT2, CAMK2G, NOVA1, PCDHGB3, MORN5, CRYBG3, RP11-315D13.1, PCMTD1, CHL1, PER3, CNTLN, CCDC69, RPL7L1P9, ZNF569, GAS1, THBS4, HAND1
